Organism: Homo sapiens
Source: Orphanet rare diseases and associated genes

Associated genes (1):
- PAX3 (paired box 3): disease-causing germline mutation(s), PMID:20301703

Disease: Waardenburg syndrome type 1
A subtype of Waardenburg syndrome (WS) characterized by congenital deafness, minor defects in structures arising from neural crest resulting in pigmentation anomalies of eyes, hair, and skin, in combination with dystopia canthorum.
Identifier: ORPHA:894
Parent terms: is a Syndromic telecanthus; is a Waardenburg syndrome
